Gene class: Single cell expression cluster 76: Pancreatic endocrine cells - Endocrine signaling
Species: Homo sapiens
Database: Human Protein Atlas

Genes (102):
- ABCC8 (ATP binding cassette subfamily C member 8)
- ABCD3 (ATP binding cassette subfamily D member 3)
- ACLY (ATP citrate lyase)
- ASCL1 (achaete-scute family bHLH transcription factor 1)
- ASPHD1 (aspartate beta-hydroxylase domain containing 1)
- BEX1 (brain expressed X-linked 1)
- BEX5 (brain expressed X-linked 5)
- CABP7 (calcium binding protein 7)
- CACNA1D (calcium voltage-gated channel subunit alpha1 D)
- CDK5R2 (cyclin dependent kinase 5 regulatory subunit 2)
- CELSR3 (cadherin EGF LAG seven-pass G-type receptor 3)
- CEP15 (centrosomal protein 15)
- CFC1 (cryptic, EGF-CFC family member 1)
- CHGB (chromogranin B)
- CIROZ (ciliated left-right organizer protein containing ZP-N domains)
- CNIH2 (cornichon family AMPA receptor auxiliary protein 2)
- CPE (carboxypeptidase E)
- DNAJC12 (DnaJ heat shock protein family (Hsp40) member C12)
- ERO1B (endoplasmic reticulum oxidoreductase 1 beta)
- FBLL1 (fibrillarin like rRNA 2'-O-methyltransferase 1)
- FFAR1 (free fatty acid receptor 1)
- FOXP4 (forkhead box P4)
- FRMPD3 (FERM and PDZ domain containing 3)
- GAD2 (glutamate decarboxylase 2)
- GCG (glucagon)
- GCK (glucokinase)
- GHRL (ghrelin and obestatin prepropeptide)
- GJD2 (gap junction protein delta 2)
- GLP1R (glucagon like peptide 1 receptor)
- GNAS (GNAS complex locus)
- GPR119 (G protein-coupled receptor 119)
- HMGCLL1 (3-hydroxy-3-methylglutaryl-CoA lyase like 1)
- HSD17B12 (hydroxysteroid 17-beta dehydrogenase 12)
- IAPP (islet amyloid polypeptide)
- IGFBPL1 (insulin like growth factor binding protein like 1)
- IGSF22 (immunoglobulin superfamily member 22)
- INS (insulin)
- INS-IGF2 (INS-IGF2 readthrough)
- KCNK16 (potassium two pore domain channel subfamily K member 16)
- KIFBP (kinesin family binding protein)
- KLHL25 (kelch like family member 25)
- MAFA (MAF bZIP transcription factor A)
- MANEAL (mannosidase endo-alpha like)
- MAP9 (microtubule associated protein 9)
- MBOAT4 (membrane bound ghrelin O-acyltransferase MBOAT4)
- MNX1 (motor neuron and pancreas homeobox 1)
- MRAP2 (melanocortin 2 receptor accessory protein 2)
- MRGPRE (MAS related GPR family member E)
- MYO3A (myosin IIIA)
- NANOS1 (nanos C2HC-type zinc finger 1)
- NEK9 (NIMA related kinase 9)
- NENF (neudesin neurotrophic factor)
- NKX6-1 (NK6 homeobox 1)
- NPHP4 (nephrocystin 4)
- NPTX2 (neuronal pentraxin 2)
- NUDT9 (nudix hydrolase 9)
- OR10H5 (olfactory receptor family 10 subfamily H member 5)
- OR9H1 (olfactory receptor family 9 subfamily H member 1 (gene/pseudogene))
- P4HTM (prolyl 4-hydroxylase, transmembrane)
- PCDHA1 (protocadherin alpha 1)
- PCDHB1 (protocadherin beta 1)
- PCDHB3 (protocadherin beta 3)
- PCSK1 (proprotein convertase subtilisin/kexin type 1)
- PCSK2 (proprotein convertase subtilisin/kexin type 2)
- PDX1 (pancreatic and duodenal homeobox 1)
- PERCC1 (proline and glutamate rich with coiled coil 1)
- PPP1R1A (protein phosphatase 1 regulatory inhibitor subunit 1A)
- PPY (pancreatic polypeptide)
- PRDM14 (PR/SET domain 14)
- PTPRN (protein tyrosine phosphatase receptor type N)
- RAB39A (RAB39A, member RAS oncogene family)
- RAB39B (RAB39B, member RAS oncogene family)
- RAB3B (RAB3B, member RAS oncogene family)
- RGS17 (regulator of G protein signaling 17)
- RIPPLY2 (ripply transcriptional repressor 2)
- RIPPLY3 (ripply transcriptional repressor 3)
- RTL5 (retrotransposon Gag like 5)
- SBK2 (SH3 domain binding kinase family member 2)
- SCG2 (secretogranin II)
- SCG3 (secretogranin III)
- SEZ6L2 (seizure related 6 homolog like 2)
- SHISAL2B (shisa like 2B)
- SLC25A14 (solute carrier family 25 member 14)
- SLC30A8 (solute carrier family 30 member 8)
- SPRN (shadow of prion protein)
- SSBP4 (single stranded DNA binding protein 4)
- SST (somatostatin)
- SSTR3 (somatostatin receptor 3)
- STX1A (syntaxin 1A)
- SYT4 (synaptotagmin 4)
- SYT5 (synaptotagmin 5)
- TM4SF4 (transmembrane 4 L six family member 4)
- TMEM132D (transmembrane protein 132D)
- TMEM86B (transmembrane protein 86B)
- TMOD1 (tropomodulin 1)
- TMSB15B (thymosin beta 15B)
- TTR (transthyretin)
- TUNAR (transmembrane neural differentiation associated intracellular calcium regulator)
- VGF (VGF nerve growth factor inducible)
- WNT4 (Wnt family member 4)
- ZBTB41 (zinc finger and BTB domain containing 41)
- ZBTB8B (zinc finger and BTB domain containing 8B)
